Organism: Homo sapiens
Source: miEAA, NPInter mature

microRNAs (13):
hsa-miR-136-3p, hsa-miR-1909-3p, hsa-miR-2053, hsa-miR-20a-3p, hsa-miR-2113, hsa-miR-30b-3p, hsa-miR-342-3p, hsa-miR-4287, hsa-miR-532-3p, hsa-miR-545-3p, hsa-miR-653-5p, hsa-miR-661, hsa-miR-938

microRNA set: NIPAL3
